# CMP-N-acetylneuraminate transmembrane transporter activity

Organism: Caenorhabditis elegans
Source: Gene Ontology annotations
Aspect: molecular function
Evidence codes: IBA biological aspect of ancestor

Enables the transfer of a CMP-N-acetylneuraminate from one side of a membrane to the other.

Genes annotated directly (1):
- ugtp-1 (UDP-galactose translocator 1): enables, IBA

Identifier: GO:0005456
Parent terms: is a pyrimidine nucleotide-sugar transmembrane transporter activity
